microRNA set: negative regulation of Ras protein signal transduction (GO:0046580)
Species: Mus musculus
Database: miEAA, GO Annotations indirect mature

microRNAs (91):
- mmu-miR-103-3p
- mmu-miR-106a-5p
- mmu-miR-106b-5p
- mmu-miR-1192
- mmu-miR-124-3p
- mmu-miR-128-3p
- mmu-miR-130a-3p
- mmu-miR-130b-3p
- mmu-miR-132-3p
- mmu-miR-133a-3p
- mmu-miR-137-3p
- mmu-miR-141-3p
- mmu-miR-145a-5p
- mmu-miR-149-5p
- mmu-miR-15a-5p
- mmu-miR-15b-5p
- mmu-miR-16-5p
- mmu-miR-17-5p
- mmu-miR-185-5p
- mmu-miR-1894-5p
- mmu-miR-1906
- mmu-miR-1907
- mmu-miR-190a-5p
- mmu-miR-195a-5p
- mmu-miR-1983
- mmu-miR-199a-5p
- mmu-miR-19a-3p
- mmu-miR-19b-3p
- mmu-miR-200a-3p
- mmu-miR-204-5p
- mmu-miR-206-3p
- mmu-miR-20a-5p
- mmu-miR-20b-5p
- mmu-miR-212-3p
- mmu-miR-2136
- mmu-miR-21a-5p
- mmu-miR-223-3p
- mmu-miR-23a-3p
- mmu-miR-23b-3p
- mmu-miR-24-3p
- mmu-miR-26a-5p
- mmu-miR-291b-3p
- mmu-miR-297a-5p
- mmu-miR-297b-3p
- mmu-miR-29c-3p
- mmu-miR-301a-3p
- mmu-miR-301b-3p
- mmu-miR-3064-5p
- mmu-miR-3065-5p
- mmu-miR-3085-3p
- mmu-miR-31-5p
- mmu-miR-320-3p
- mmu-miR-322-5p
- mmu-miR-335-3p
- mmu-miR-343
- mmu-miR-3473a
- mmu-miR-34b-5p
- mmu-miR-362-5p
- mmu-miR-381-3p
- mmu-miR-412-3p
- mmu-miR-421-3p
- mmu-miR-425-5p
- mmu-miR-452-3p
- mmu-miR-466a-3p
- mmu-miR-466d-3p
- mmu-miR-466d-5p
- mmu-miR-466e-3p
- mmu-miR-466i-5p
- mmu-miR-466k
- mmu-miR-466l-5p
- mmu-miR-466n-3p
- mmu-miR-467f
- mmu-miR-467g
- mmu-miR-495-3p
- mmu-miR-497a-5p
- mmu-miR-503-5p
- mmu-miR-505-3p
- mmu-miR-5101
- mmu-miR-539-3p
- mmu-miR-541-5p
- mmu-miR-669f-3p
- mmu-miR-669m-3p
- mmu-miR-694
- mmu-miR-721
- mmu-miR-741-3p
- mmu-miR-758-3p
- mmu-miR-7a-5p
- mmu-miR-875-3p
- mmu-miR-882
- mmu-miR-9-5p
- mmu-miR-93-5p
